# NSC661221

Organism: Homo sapiens
Source: Probes & Drugs

Targets (14):
- TGR: biochemical pActivity 5.6
- HTT (huntingtin): biochemical pActivity 5.25
- RORC (RAR related orphan receptor C): biochemical pActivity 4.95
- PKM (pyruvate kinase M1/2): biochemical pActivity 5.3
- IDO1 (indoleamine 2,3-dioxygenase 1): biochemical pActivity 4.33
- KDM4E (lysine demethylase 4E): biochemical pActivity 4.4
- MCL1 (MCL1 apoptosis regulator, BCL2 family member): biochemical pActivity 5.82
- FFP: biochemical pActivity 5.6
- PHKA2 (phosphorylase kinase regulatory subunit alpha 2): biochemical pActivity 5.4
- MAPT (microtubule associated protein tau): biochemical pActivity 5.25
- FBXO3 (F-box protein 3): biochemical pActivity 5.4
- MAPK1 (mitogen-activated protein kinase 1): biochemical pActivity 4.5
- APAF1 (apoptotic peptidase activating factor 1): biochemical pActivity 4.29
- NPSR1 (neuropeptide S receptor 1): biochemical pActivity 5.1
